Gene set: pigmentary retinopathy
Species: Homo sapiens
Database: Harmonizome dataset HPO Gene-Disease Associations
Link: http://compbio.charite.de/hpoweb/showterm?id=HP:0000580
Set type: phenotype
Association: gene-phenotype associations by mapping disease genes to disease phenotypes
Measurement: association by data aggregation

Genes (66):
ABCA4, ABCD3, ACOX1, AHI1, ALMS1, AMACR, BCS1L, BEST1, CAV1, CLRN1, CNGB1, COA5, COX10, COX14, COX15, COX20, COX6B1, CRB1, ERCC3, ERCC6, ERCC8, EYS, FAM161A, FASTKD2, FLVCR1,
FOXRED1, FSCN2, GUCY2D, HADHA, HADHB, HCCS, IMPDH1, MFRP, MMACHC, NDUFA10, NDUFA12, NDUFA2, NDUFA9, NDUFAF2, NDUFAF6, NDUFS3, NDUFS4, NDUFS7, NDUFS8, NR2E3, PANK2, PCARE, PDE6A, PET100, PEX1,
PEX5, POMT2, PRCD, RHO, RP1, RP2, RP9, RPE65, SDHA, SNRNP200, SURF1, TACO1, TTC8, USH2A, WFS1, ZNF513
